GO0010159 specification of organ position
Homo sapiens, miEAA, miRWalk GO mature

microRNAs (12):
- hsa-miR-210-3p
- hsa-miR-16-5p
- hsa-miR-128-3p
- hsa-miR-124-3p
- hsa-miR-151a-5p
- hsa-miR-1296-5p
- hsa-miR-22-3p
- hsa-miR-103a-3p
- hsa-miR-1226-3p
- hsa-miR-10a-5p
- hsa-miR-99b-5p
- hsa-miR-7-5p
